# PDX1 (pancreatic and duodenal homeobox 1)

Organism: Homo sapiens
Source: ChEA3 tissue library, retina
Content: genes co-expressed with the factor in samples of this tissue

Co-expressed genes (300):
RP11-185H22.1, OR8K3, PTCD2P1, ELL2P2, OR4R1P, CH17-60O17.6, OR7G1, BPIFB6, RP11-61D1.2, RP11-669M2.2, OR51F2, IGKV2D-14, RP11-790I12.3, OR8U8, OR5D17P, OR5BJ1P, OR14J1, HSPA8P17, RPL18AP17, CLUHP1, OR10Z1, IGHVII-22-1, TRAV22, RP6-29D12.2, TRAV26-2,
RP11-962G15.2, OR11H3P, RP11-793L10.1, GAPDHP34, KIR2DP1, IGHV7-40, IGKV3OR2-5, OR52R1, AC005255.5, RP11-362I1.2, OR56A3, RP11-323C15.1, RP11-56P9.11, HMGB1P30, OR6C3, RP11-134C1.1, RP11-812E19.12, RP11-829H16.1, MED6P1, USP9YP9, RP13-643D4.1, KIR3DS1, IGHVII-65-1, AC132479.4, CDY15P,
OR5BL1P, RP11-463J7.3, OR7E86P, OR6K4P, LL22NC03-23C6.12, RP11-716D19.1, DEFA7P, ELOCP11, ELOCP16, TRAV11, UBQLN1P1, CDY1B, OR52M2P, CYP4F34P, RP11-696F10.1, OR5T1, TRBV5-1, AC006326.3, OR4K14, RP11-360K13.2, AC063976.1, MTND1P24, AC017019.1, CST2P1, RP13-177J6.1,
RP13-177J6.2, TRGV3, OR11H1, AC016991.1, RP11-404F10.6, TP53TG3E, RP11-313E19.1, CDY18P, IGHV3OR16-7, OR4A8, OR6C71P, RAB9AP2, RP11-467N20.8, HBBP1, OR9G4, SIRPD, RP11-424E7.5, RP11-113D19.9, RP1-59B16.1, SERPINA7P1, RPL23AP85, AC006366.3, ELOCP17, RP11-45D17.1, RP11-111A24.1,
FRG2GP, RBMY2KP, RP11-993B23.1, OR7E4P, MTCO3P28, RBMY3AP, OR11K2P, OR2AM1P, PRSS59P, OR4A40P, RP11-710N8.3, OR52J2P, TXNP2, AC018880.2, KIR2DS1, OR10G5P, RPL7AP13, ABC13-48559800H2.2, ACTR3BP6, CH17-60O17.4, IGHV3-75, OR5T3, RP11-157F24.1, RP11-417P24.1, RPL31P53,
RP1-202I21.3, LCE1C, RP11-104D21.1, MRPS33P4, RP11-344L13.1, RP11-683L23.6, AHCYP3, SLC25A15P1, OR7E109P, WBP1LP10, C1QBPP1, RP11-322A17.3, OR1L3, RPL23P11, VN1R31P, IGHVII-31-1, OR51F4P, RP11-25D10.1, ACTR3BP5, RP11-134N8.2, XXYAC-YM21GA2.1, RP11-44F14.4, FAM170B, OR1A2, RP11-597A11.3,
RP11-75N20.2, RP11-408E5.4, RP11-384D10.1, NDUFS5P6, AC007322.7, AC009947.2, MTND1P1, RP11-379I19.2, TRAPPC2P5, TSPY4, RP11-1058G23.1, ECM1P2, HSD3BP2, RP11-776A13.2, OR52X1P, RP11-25J3.2, RP11-810F22.1, TMEM247, KIR2DS3, OR4A4P, CTD-3051L14.13, BNIP3P6, OR52A4P, OFD1P11Y, TRAJ59,
RP11-90K18.1, REREP2Y, CTD-3107M8.1, CYP2C44, OR7G2, RP11-331F4.1, AC092013.1, RPS29P24, OR2AF1P, AC092421.1, AC068042.1, RBMY2EP, CTB-161J7.2, RP11-154D9.1, OR5M10, ATP5MGP7, OR5B17, GIMAP7, IGLV4-3, ARB2BP, RPS4XP9, RP11-618I10.4, TRAV1-1, HNRNPA1P74, UGT2B27P,
GS1-54N10.1, OR5D16, OR4A44P, OR8D1, RP11-158I3.1, FDPSP6, OR52B4, SAGE3P, TRIM48, OR8G7P, CYP2AC1P, RP11-345I18.6, MRPL15P1, RP11-76E17.1, GAPDHP50, OR4D1, OR4A42P, USP17L5, MTND4P13, SNX19P1, TP53TG3C, BCL9P1, OR4E2, SLC5A4P1, OR5M11,
AE000660.21, CTD-3073N11.7, RP11-133L14.2, RP11-19P22.2, TRAPPC2P8, RP11-274E7.1, AC104843.4, OR51S1, OR2M5, CTD-2206N4.5, CCER1, ZNF736P5Y, CTC-360J11.7, MRPL57P1, RP11-101P17.14, RP11-632K21.7, AC006133.7, AC092580.2, IGHVIII-2-1, IGHVIII-5-2, IGKV3-31, IGKV3-34, MTCYBP6, OFD1P18Y, RP11-317O24.3,
RP11-38O23.7, RP11-802H3.1, UBL5P1, USP9YP27, RP11-476J6.1, RP11-229C3.4, RP11-234B24.5, OR52E7P, HNRNPA1P17, RPSAP59, TAAR7P, OR4C50P, ANGPT2, RP11-140K17.2, AC104076.2, OR2AI1P, MESTP4, GPRC6A, AC019185.3, TUBB8P5, OR5M13P, IGKV1D-43, OR52N1, RP11-170L3.6, RP11-1060J15.5,
AC010154.2, FAM197Y6, AC062016.2, OR5M4P, KRTAP13-6P, SLC4A1APP2, OR52B2, OR8G1, RP11-33E15.1, RP1-152L7.9, CTD-2535P7.2, TMT1AP1, MTND4P21, CMA1, TRBV7-8, ALOX15P2, RP11-32D4.1, HMGN2P24, RP11-693N9.1, PRPF38AP1, RP11-498E11.2, OR2K2, DAZ4, RP11-601H16.1, RP11-452D12.1
